PD181459
Homo sapiens, Probes & Drugs

Targets (4):
- PNMT (phenylethanolamine N-methyltransferase): biochemical pActivity 5.04
- ADRA2B (adrenoceptor alpha 2B): biochemical pActivity 5.55
- ADRA2C (adrenoceptor alpha 2C): biochemical pActivity 5.55
- ADRA2A (adrenoceptor alpha 2A): biochemical pActivity 5.55
